Organism: Homo sapiens
Source: ChEA3 tissue library, upper GI
Content: genes co-expressed with the factor in samples of this tissue

Co-expressed genes (300):
IDSP1, RP11-392E22.9, HSD17B6, SYNJ2BP-COX16, C4BPA, PSPC1P1, VPS11, GPR55, ALDH3B1, MRPL35P3, SLC30A5, PPP1R2, CTD-2313N18.7, IDS, STRIP1, HSFY2, RP11-104G3.2, RP11-343C2.9, RP11-343C2.7, RP11-407P15.1, SMIM35, C5orf67, RBMY2CP, RBMY2DP, CTD-2285G11.1,
CYP4A26P, RP11-403I13.9, PPP1R2P1, ACOT6, RP11-369J21.13, RP11-303G3.6, RP11-132M7.2, RP11-1036E20.7, RP11-141C7.5, RBMY2BP, AQP2, AC007272.3, MT1DP, RP11-23J9.6, NBPF5P, RP11-84A14.6, RP11-69H7.2, TRBV27, OR5BK1P, AP005242.1, OR2C3, RP11-1221G12.2, AL450992.6, OOSP1, GPR79P,
AC003958.1, KRT41P, PGBD4P3, SIGLEC22P, SAA4, AC010642.2, KRTAP5-2, CLDN34, AC114737.3, RP11-15B24.3, RP11-96A1.4, DPPA2P4, AC096579.13, RP11-231I13.2, WHR1B, RP11-58C22.1, ANKRD20A17P, HHATL, NUP210P3, TRGV2, RP11-392E22.5, DEFB109B, RP11-885B4.2, XXBAC-BPG32J3.20, CH17-478G19.2,
IFITM4P, CTD-2547E10.6, TUBA3E, ANTXRLP1, RP11-645C24.4, RP11-274B21.13, SAA2-SAA4, RPL29P23, RP11-193F5.4, TRGV1, RP3-511B24.5, OR1H1P, RP11-403P17.5, HCG22, TSSK2, PARP4P3, TMSB4XP6, CCDC196, PDZK1P1, RP11-690I21.3, PFN1P10, RP11-404P21.9, AC131097.4, RP11-55J15.2, TPBGL,
OR6E1P, ANTXRL, IGKJ2, RP11-73B2.6, AC027682.1, TSSK1B, SNX18P26, MED28P7, OR52V1P, PCBP2P1, GRIFIN, AGAP13P, DUXAP8, CYP4F25P, RP11-157L3.6, IGHGP, REG3G, FRG2KP, AC010547.9, ADAM21, OR7E28P, LDC1P, XX-FW81066F1.2, RP11-702H23.2, NBPF7P,
RP11-236F9.2, DPYS, AC018804.6, IGKJ1, UBE2L4, RNF2P1, OR6F1, CATSPERZ, IMPA1P1, UMOD, RP11-100G15.12, ENPP7P4, OR5BT1P, BMS1P3, BMS1P7, AC144568.4, FAM90A12, MYBPC1, SFTA3, NUS1P2, DDIT4L, AC073464.7, XXBAC-BPG181B23.6, RP11-495P10.10, SPTLC1P1,
RP11-119F19.4, RP11-192N10.2, FAM25BP, AC007389.1, RP11-262H14.11, KRT37, OR8T1P, PRSS51, RP11-402G3.5, RP5-1173I20.1, TTN, AP002884.2, GCSHP3, RP1-172N19.1, AC004381.8, RP11-211N8.3, RPL23AP1, RPS9P1, BP-2171C21.2, HPD, RP11-440I14.4, MRPS6P2, UBE2Q2P11, SPATA20P1, TUBA3D,
IGKJ4, RBMY2AP, IGKV1D-33, RP11-12A20.11, AC055876.1, MAL2, RP11-403F21.4, CYP2G1P, SCAMP1, UOX, BMS1P21, KCNK4, RNY4P13, RP11-119J18.1, LILRA3, RP11-848G14.2, KRT23, AKR1C8, PCBP2, RP4-777O23.3, PRSS44P, RP11-402G3.3, SPDYE18, DRC11L, RP13-228J13.10,
MAGEB17, MT1CP, UBE2L2, TRIM17, AF001550.9, RP3-465N24.5, RP11-65N13.6, FAM91A3P, IGHE, CDRT15, NLRP3P1, CEACAM20, C3orf85, RP11-506K19.1, ORM1, ST3GAL1P1, RP13-210D15.9, KRT18P60, RP11-403I13.4, RP11-723O4.3, CPO, ZP3RP, RPSAP65, SIGLEC6, FAM187B2P,
PKD1L3, CTD-2575K13.6, PRAC2, NRN1L, VWFP1, ENPP7P3, RP11-23J9.7, TRGV5, RP4-631H13.6, RP11-605P22.1, RP11-474N8.9, ANKRD18CP, GKN3P, TRGV3, SLC25A24P1, CSPG4P13, CALML3, TRGV4, RP13-210D15.4, RP11-119D9.4, RP11-346M5.1, RP11-613H2.1, SYT14P1, TP53TG3D, CTC-250P20.2,
OR5BA1P, HMGN2P27, RAB40AL, PPP1R2P2, NIPA2P1, CDRT15P1, ZNF705EP, RP11-50E11.2, HNRNPA1P7, SLC6A21P, EIF4BP2, RP11-508N22.9, IGKV3OR2-268, NDUFV2P1, FAM238A, OR52H2P, MYOT, RP11-551L14.8, MYH7, KRT18P7, RP11-81A22.5, TRPV5, CTD-2007N20.1, RBBP4P2, UGT2B4,
HMGN2P35, AC012501.3, CACNA1S, RP11-433C9.3, AC093724.2, OR10AB1P, RP11-265D19.6, GAPDHS, RPS21P4, RNF126P1, RP1-172H20.4, IFNWP19, ABCB1, CAPN3, RP11-123K3.4, BPIFB9P, RPL23AP51, FGL1, AC092835.2, IGKJ3, RP11-113K21.3, VENTXP6, MALL, MAFIP, AL365273.1

Transcription factor: ZNF23 (zinc finger protein 23)
